# OVCAR8

Organism: Homo sapiens
Source: Harmonizome dataset CCLE Cell Line Gene Mutation Profiles
Set type: cell line
Association: gene-cell line associations by mutation of gene in cell line
Measurement: gene mutation by hybrid capture sequencing

Genes (102):
AAK1, ACACA, ACACB, ADAM17, ADAM28, ADGRG4, AKAP12, ANAPC5, ARFGEF1, ASPH, ATM, AXL, BCL3, BCR, BMP2K, CAD, CARD10, CDK17, CEP43, CHD1, CHIC2, CLTC, CLTCL1, CREB3L2, CREBBP,
CTNNB1, DCLK3, DIP2C, DLL1, DNAH8, DVL1, EDN1, EML4, EP300, EPHA6, ERBB2, ETV1, EXT1, FGFR3, FLI1, FLNA, GRIA3, GUCY2C, HDAC2, HDAC6, HERC2, HIF1A, HNF1A, HSP90B1, IGF1R,
ILK, ITPR2, JARID2, KALRN, KAT6B, KRAS, LAMA1, MAMDC4, MAML1, MAML3, MAP3K1, MAP3K14, MAP4K5, MAPKAPK3, MCF2, MMP1, MYLK, NAV3, NCAM1, NCOA2, NCOA3, NEK3, NOTCH1, NOTCH4, NPR1,
NR1H2, NUP214, PAK6, PAX3, PBK, PDE4DIP, PDGFRA, PHIP, PICALM, PIK3C2G, PIP5K1B, PRKDC, PTK7, PTPRD, RAPGEF2, RIPK4, SETDB1, SLC6A8, STAT5A, TP53, TRPS1, TTBK2, UBR5, UNC13C, VEGFC,
XPC, ZAP70
